Organism: Mus musculus
Source: CellMarker 2.0
Tissue: Pancreas
Condition: Ductal adenocarcinoma

Marker genes (4):
- Cd24a (CD24a antigen): experiment (PMID 31582374)
- Cd44 (CD44 antigen): experiment (PMID 31582374)
- Cxcr4 (C-X-C motif chemokine receptor 4): experiment (PMID 31582374)
- SSEA4: experiment (PMID 31582374)

Cell type: Stem cell, Pancreas, Ductal adenocarcinoma
Cell Ontology: CL:0000034
Papers: ID1 Mediates Escape from TGFβ Tumor Suppression in Pancreatic Cancer. Cancer discovery 2019 (PMID 31582374)
